Organism: Homo sapiens
Source: Harmonizome dataset CCLE Cell Line Proteomics
Set type: cell line
Association: gene-cell line associations by differential expression of genes across cell lines
Measurement: protein expression by mass spectrometry

Genes (349):
NUDCD1, EIF1, TCTN2, ELOA, MYD88, ANK2, SETDB2, LENG1, URI1, ADD3, UBE2F, PRMT5, ALDH16A1, SMPD3, RABGGTA, MUC16, PRDM16, VPS26A, COMMD7, SMG8, ATG7, NCAPG2, FSD1, EOGT, NOP10,
CSK, ALDH5A1, CLK1, DOCK9, MAST4, NT5E, TELO2, XRCC3, FTSJ1, MBOAT2, MOCS3, BCAS1, TEAD4, TFRC, CAMK2G, PIGK, NUP54, TOR1B, P3H3, C18ORF21, COA7, LYSMD1, HNRNPUL2, CSPG4, CUL1,
PITPNA, MGAT1, ILF3, GMEB2, DHX33, PLD1, DNLZ, NFATC4, LTN1, DPCD, ALG5, CCDC14, CEP164, HMBOX1, CNIH4, TSPAN14, PRMT3, YTHDF1, TOMM40, RAB3B, GAPDH, SH3PXD2A, STIM1, GPA33, TRIM72,
CPNE7, ABR, CTSS, PRDX3, MAP7D2, MED29, SIK3, COPS7A, ADGRL2, DCTN1, NR3C2, MCRIP1, ACAP2, UCHL3, RBCK1, POLR3C, ZNF777, SYNJ1, SKIC3, IFT74, KRT19, LRRC8D, ANKMY2, SMG1, PYROXD1,
ERN1, COPG1, PLEC, LRRC8A, ZFC3H1, MTMR12, CDC20, ARL2, MELK, PRKCZ, PYGB, DNAJC3, YRDC, PICK1, CLDN6, KRT14, DRG1, RPS6KC1, ARID2, PICALM, THADA, RIN1, MRPL2, MIMS1, KLHL36,
SLC7A6OS, AATF, H2AZ2, NUDT16L1, ABHD10, RRP12, H2BC1, TSN, RRAGB, UNC93B1, YBX3, NANP, SLC8A1, TYSND1, BRD3, DFFA, UGGT1, RAB5A, BIRC6, PALMD, SPC24, STK24, GEMIN8, NEIL2, TGS1,
CBL, KTN1, RTN4IP1, CTR9, CLASP1, SNAPIN, CIB1, SRCIN1, UBE2NL, IL1RAP, HLA-DMB, IST1, TASP1, MYO5B, TPT1, TFG, WNK1, CARHSP1, SMARCA2, PPP1R2, ZNF503, SLC35B2, PHF5A, BOLA2, DHX9,
HEBP2, LATS1, MYH11, IKZF4, FOXRED2, COX15, CROCC, CHEK1, SCNM1, ALG14, EPS8, C15orf40, ERI1, OSMR, BZW2, RPL36AL, HIRA, SKP2, CIP2A, SH3KBP1, PELP1, DLST, PEBP1, H2AX, CDH6,
SUGP1, MCM3, ARAP3, SMYD3, CCT8, XPC, TPST2, L3MBTL2, SCML2, FMNL3, INTS4, PEX19, MAN1B1, BCKDHA, PNN, CKAP5, MGAT5, PM20D2, RAB24, JAM3, PTPN13, AHNAK, UGP2, RPL18, CACNA2D1,
GOLGB1, CLASP2, CHD1L, UBE2V2, RPS23, MSTO1, MSI1, RPS24, METTL2B, MAPK12, TMA7, NF1, VPS8, USP28, PCDHB8, PPP4R1, ATF6, GSTP1, CSTA, BRD2, SH3BGRL3, ACAD9, SMG7, HLA-DRB3, UBTF,
PPAT, NAE1, DTX3L, CDCA3, CLPB, AHSA1, HLA-DPA1, HSP90B1, PSMA1, TBCEL, MED22, FN3KRP, ISYNA1, CHTF8, ZNF106, DUS3L, UCK1, GNL3L, DDX56, PPP1R15B, MAPRE3, SEPTIN9, COXFA4L3, SLC52A1, DGCR8,
YIF1A, EHD1, CKAP2L, HNRNPA1, PACSIN1, DPH6, SLC38A2, RAB12, ERLEC1, CHEK2, GCLM, PPP6R1, MRPS21, HECTD1, NSUN3, RANBP3, GHDC, RANBP17, TTC28, MTHFD2L, CDK1, NRG1, DAPK1, LRIG2, EVL,
HPCAL4, PRXL2A, CRK, PIK3C3, TRIM13, RAD23A, ERCC6L, UBE2K, SLC12A6, RANBP9, PCID2, CYRIB, NVL, FAM185A, STAT5A, TUBB2A, PI4KAP2, APOOL, PPP1R12B, BRCA2, CUL4A, GPN1, INPPL1, GGH, NGRN,
CDK11B, METTL5, HLA-DRB1, KHSRP, OMA1, UBE3C, APEX1, RCCD1, METAP1, ESCO2, TBK1, ITPRIP, COG2, ATP5MC2, RINT1, OTUB1, ISOC2, FAM110A, GEMIN5, CNPY4, CISD1, TDP1, IRAK4, SH3BGRL2

Gene list: HEC108_ENDOMETRIUM
Endometrial Carcinoma cell line (Cancer Cell Line Encyclopedia)
Link: https://depmap.org/portal/cell_line/HEC108_ENDOMETRIUM
